# rect VL(WBbt:0004787)

Organism: Caenorhabditis elegans
Source: WormEnrichr library Anatomic Associations WormBase 2018
Set type: genes associated with an anatomical structure

Genes (9):
act-5 nac-2 elt-3 pdf-2 ipla-1 egl-26 ast-1 pdf-1 pnc-1
